# non-canonical inflammasome complex

Organism: Homo sapiens
Source: Gene Ontology annotations
Aspect: cellular component
Evidence codes: IDA direct assay

An inflammasome complex containing CASP4, known as caspase-11 (Casp11) in mouse, which assembles upon cytosolic lipopolysaccharide-binding and directly activates Gasdermin-D (GSDMD).

Genes annotated directly (1):
- CASP4 (caspase 4): part of, IDA PMID:25119034; IDA PMID:31268602

Identifier: GO:0160074
Parent terms: is a protein-containing complex; part of cytosol
